# VEGF-activated neuropilin signaling pathway

Organism: Macaca mulatta
Source: Gene Ontology annotations
Aspect: biological process
Evidence codes: IEA electronic annotation

The series of molecular signals initiated by vascular endothelial growth factor (VEGF) binding to a neuropilin protein on the surface of a target cell, and ending with the regulation of a downstream cellular process, e.g. transcription.

Genes annotated directly (1):
- NRP1 (neuropilin 1): involved in, IEA

Identifier: GO:0038190
Synonyms: vascular endothelial growth factor-activated neuropilin signaling pathway; VEGF-Npn-1 signaling
Parent terms: is a vascular endothelial growth factor signaling pathway; is a neuropilin signaling pathway
